Kinase: CAMKK2 (calcium/calmodulin dependent protein kinase kinase 2)
Organism: Homo sapiens
Source: PTMsigDB
Category: kinase substrate sites curated by PhosphoSitePlus

Substrates and sites (5):
- PRKAA2 (protein kinase AMP-activated catalytic subunit alpha 2): T172
- SIRT1 (sirtuin 1): S47; S27
- PRKAA1 (protein kinase AMP-activated catalytic subunit alpha 1): T183
- CAMKK2 (calcium/calmodulin dependent protein kinase kinase 2): T85
- AKT1 (AKT serine/threonine kinase 1): T308
